microRNA set: Rap guanyl-nucleotide exchange factor activity
Species: Homo sapiens
Database: miEAA, miRPathDB GO Molecular function mature

microRNAs (2):
hsa-miR-203a-3p, hsa-miR-19a-3p
